# Antiphospholipid antibodies measurement

Organism: Homo sapiens
Source: DisGeNET, all sources
Class: Laboratory Procedure

Score 0.1 to 0.3 (6):
APOH CACNA1E CNN1 MACROD2 CEP112 LINC01169

UMLS: C0201534
